# regulation of nematode pharyngeal pumping

Organism: Caenorhabditis elegans
Source: Gene Ontology annotations
Aspect: biological process
Evidence codes: IDA direct assay; IEA electronic annotation; IGI genetic interaction; IMP mutant phenotype

Any process that modulates the contraction and relaxation movements of the pharyngeal muscle that mediates feeding in nematodes.

Genes annotated directly (34):
- eat-4 (Major facilitator superfamily (MFS) profile domain-containing protein;putative vesicular glutamate transporter eat-4): involved in, IGI with unc-29 PMID:12750328; IMP PMID:12750328
- daf-1 (Cell surface receptor daf-1): involved in, IMP PMID:18680713
- nhx-2 (Na(+)/H(+) exchanger protein 2): involved in, IMP PMID:12939266
- nfi-1 (Nuclear factor I family protein): involved in, IMP PMID:16242019; IMP PMID:18651662
- goa-1 (Guanine nucleotide-binding protein G(o) subunit alpha): involved in, IGI with daf-7, eat-2, unc-29 PMID:12750328; IGI with daf-7, tph-1 PMID:12750328; IGI with daf-7, unc-29 PMID:12750328; IGI with unc-7 PMID:12750328
- unc-17 (Vesicular acetylcholine transporter unc-17): involved in, IGI with cca-1 PMID:15914662; IMP PMID:15914662
- gpb-2 (Guanine nucleotide-binding protein subunit beta-2): involved in, IMP PMID:15238517
- gon-14 (HAT C-terminal dimerization domain-containing protein): involved in, IMP PMID:15133127
- cyp-33E2 (CYtochrome P450 family): involved in, IMP PMID:21309752
- daf-3 (Smad protein daf-3): involved in, IGI with daf-1 PMID:18680713
- rab-3 (Ras-related protein Rab-3): involved in, IMP PMID:9334382
- egl-8 (1-phosphatidylinositol 4,5-bisphosphate phosphodiesterase;1-phosphatidylinositol 4,5-bisphosphate phosphodiesterase beta egl-8;Phosphoinositide phospholipase C): involved in, IGI with egl-30 PMID:14704167; IMP PMID:14704167
- phb-1 (Mitochondrial prohibitin complex protein 1): involved in, IMP PMID:12794069; IEA
- phb-2 (Mitochondrial prohibitin complex protein 2): involved in, IMP PMID:12794069; IEA
- snb-1 (Synaptobrevin-1): involved in, IMP PMID:9412487
- daf-12 (Nuclear hormone receptor HR3;Nuclear hormone receptor family member daf-12): involved in, IMP PMID:18680713
- unc-13 (Phorbol ester/diacylglycerol-binding protein unc-13;Protein kinase C): involved in, IGI with egl-30 PMID:14704167; IMP PMID:14704167
- unc-29 (Acetylcholine receptor subunit beta-type unc-29): involved in, IGI with daf-7, eat-2, goa-1 PMID:12750328; IGI with daf-7, goa-1 PMID:12750328; IGI with daf-7, goa-1, tph-1 PMID:12750328; IGI with eat-4 PMID:12750328
- egl-19 (Voltage-dependent L-type calcium channel subunit alpha): involved in, IMP PMID:15238517
- mlc-2 (Myosin regulatory light chain 2): involved in, IMP PMID:9799259
- daf-7 (Dauer larva development regulatory growth factor daf-7): involved in, IMP PMID:18680713
- eat-2 (Neuronal acetylcholine receptor subunit eat-2): involved in, IGI with daf-7, goa-1, unc-29 PMID:12750328; IGI with unc-7 PMID:12750328; IMP PMID:12750328; IMP PMID:15238517; 1 more
- hlb-1 (Liprin-beta homolog): involved in, IMP PMID:19290026
- gar-3 (Muscarinic acetylcholine receptor gar-3): involved in, IGI with gpb-2 PMID:15238517; IMP PMID:15238517
- avr-14 (Ig-like domain-containing protein;Neurotransmitter-gated ion-channel ligand-binding domain-containing protein): involved in, IGI with avr-15 PMID:12750328; IMP PMID:12750328
- unc-119 (Protein unc-119): involved in, IMP PMID:8582641
- itr-1 (Inositol 1,4,5-trisphosphate receptor itr-1): involved in, IGI with egl-30 PMID:14704167; IMP PMID:14704167
- kin-18 (Serine/threonine-protein kinase SULU): involved in, IMP PMID:11733138
- snt-1 (C2 domain-containing protein;Synaptotagmin-1): involved in, IGI with cca-1 PMID:15914662; IMP PMID:15914662; IMP PMID:17321753
- unc-7 (Innexin;Innexin unc-7): involved in, IGI with eat-2 PMID:12750328; IGI with eat-18 PMID:12750328; IGI with goa-1 PMID:12750328; IGI with tph-1 PMID:12750328; 1 more
- flp-3 (TPLGTMRF-amide): involved in, IDA PMID:11745661
- unc-10 (Rab-3-interacting molecule unc-10): involved in, IMP PMID:11559854
- avr-15 (Ig-like domain-containing protein;Neurotransmitter-gated ion-channel transmembrane domain-containing protein): involved in, IGI with avr-14 PMID:12750328; IMP PMID:12750328; IMP PMID:15238517
- eat-16 (RGS domain-containing protein;Regulator of G-protein signaling 7): involved in, IMP PMID:10421631

Further genes annotated to more specific terms (11):
- inx-3 (Innexin-3)
- sam-4 (BLOC-1-related complex subunit 5)
- nlp-14 (Neuropeptide-Like Protein)
- flp-16 (GQTFVRF-amide)
- svh-1 (Serine protease svh-1)
- hid-1 (Protein HID1)
- nlr-1 (Neurexin like receptor 1)
- nlp-1 (Neuropeptide-like protein 1)
- unc-104 (Kinesin-like protein unc-104)
- unc-31 (Calcium-dependent secretion activator)
- egl-21 (Carboxypeptidase E)

Identifier: GO:0043051
Parent terms: is a regulation of eating behavior
Regulates: regulates nematode pharyngeal pumping
Child terms with annotated genes: negative regulation of nematode pharyngeal pumping (6); positive regulation of nematode pharyngeal pumping (6)
